Organism: Homo sapiens
Source: Enrichr library Rummagene kinases
Set type: gene sets mined from supplementary tables of open-access papers
Resource: https://rummagene.com/

Genes (49):
- TIMP3 (TIMP metallopeptidase inhibitor 3)
- MMP28 (matrix metallopeptidase 28)
- NPPB (natriuretic peptide B)
- IFNGR1 (interferon gamma receptor 1)
- GRB10 (growth factor receptor bound protein 10)
- LDLRAD4 (low density lipoprotein receptor class A domain containing 4)
- TPO (thyroid peroxidase)
- ITGA10 (integrin subunit alpha 10)
- KALRN (kalirin RhoGEF kinase)
- RGCC (regulator of cell cycle)
- ADIPOR2 (adiponectin receptor 2)
- CCND3 (cyclin D3)
- FILIP1 (filamin A interacting protein 1)
- CYP4B1 (cytochrome P450 family 4 subfamily B member 1)
- SNTG2 (syntrophin gamma 2)
- DNAI4 (dynein axonemal intermediate chain 4)
- KLF12 (KLF transcription factor 12)
- FKBP5 (FKBP prolyl isomerase 5)
- MAP4 (microtubule associated protein 4)
- KIAA1549 (KIAA1549)
- PDZD2 (PDZ domain containing 2)
- SYN3 (synapsin III)
- LIFR (LIF receptor subunit alpha)
- ATOH8 (atonal bHLH transcription factor 8)
- TMEM132C (transmembrane protein 132C)
- ATP1A1 (ATPase Na+/K+ transporting subunit alpha 1)
- LAMA2 (laminin subunit alpha 2)
- TLN2 (talin 2)
- LMBR1 (limb development membrane protein 1)
- CCDC122 (coiled-coil domain containing 122)
- NINJ2 (ninjurin 2)
- PDK4 (pyruvate dehydrogenase kinase 4)
- ARHGAP26 (Rho GTPase activating protein 26)
- DENND3 (DENN domain containing 3)
- ESYT2 (extended synaptotagmin 2)
- PRKX (protein kinase cAMP-dependent X-linked catalytic subunit)
- BTBD8 (BTB domain containing 8)
- DOCK9 (dedicator of cytokinesis 9)
- CTDSPL (CTD small phosphatase like)
- ZBTB16 (zinc finger and BTB domain containing 16)
- PRKY (protein kinase Y-linked (pseudogene))
- CSRNP1 (cysteine and serine rich nuclear protein 1)
- TTC7A (tetratricopeptide repeat domain 7A)
- EGFR (epidermal growth factor receptor)
- DDIT4 (DNA damage inducible transcript 4)
- BAIAP2 (BAR/IMD domain containing adaptor protein 2)
- COL25A1 (collagen type XXV alpha 1 chain)
- TAMALIN (trafficking regulator and scaffold protein tamalin)
- TMEM63A (transmembrane protein 63A)

Gene list: PMC9528698-NIHMS1835045-supplement-Supp Table 35 8.xlsx-TTN control-Gene TTN
Study: PMC9528698
